# DG(20:0/0:0/20:2n6)

Organism: Homo sapiens
Source: Harmonizome dataset HMDB Metabolites of Enzymes
Set type: metabolite
Association: protein-metabolite associations by manual literature curation
Measurement: association by literature curation

Genes (108):
AGK, AKAP13, ARAF, ARHGAP29, ARHGAP45, ARHGEF2, ARHGEF28, AWAT1, AWAT2, BRAF, CDC42BPA, CDC42BPB, CDC42BPG, CDIPT, CDS1, CDS2, CEL, CHPT1, CIT, DAGLA, DAGLB, DEF8, DGAT1, DGAT2, DGAT2L6,
DGKA, DGKB, DGKD, DGKE, DGKG, DGKH, DGKI, DGKK, DGKQ, GAL3ST1, GMIP, KSR1, KSR2, LIPC, LIPE, LIPF, LIPG, LPL, MOGAT1, MOGAT2, MOGAT3, MYO9B, PCYT1A, PGS1, PITPNM1,
PLCB1, PLCB2, PLCB3, PLCB4, PLCD1, PLCD3, PLCD4, PLCE1, PLCG1, PLCG2, PLCH1, PLCH2, PLCZ1, PLEKHM1, PLEKHM3, PLPP1, PLPP2, PLPP3, PNLIP, PNLIPRP1, PNLIPRP2, PNLIPRP3, PNPLA2, PNPLA3, PNPLA4,
PRKCA, PRKCB, PRKCD, PRKCE, PRKCG, PRKCH, PRKCI, PRKCQ, PRKCZ, PRKD1, PRKD2, PRKD3, RAF1, RAPGEF2, RASGRP1, RASGRP2, RASGRP4, RASSF1, ROCK1, ROCK2, SGMS1, SGMS2, SLC27A1, STAC3, TNS2,
TRPC3, TRPC6, TRPC7, UNC13A, UNC13B, UNC13C, VAV2, VAV3

Link: http://www.hmdb.ca/metabolites/HMDB56075
